extrinsic allergic alveolitis
Danio rerio, Alliance of Genome Resources disease annotations

An interstitial lung disease involving inflammation of alveoli and smallest airways (bronchioles) of the lung caused by an allergic reaction to inhaled organic dusts containing microorganisms or proteins, and chemicals. Symptoms include chills, cough, fever, malaise, shortness of breath, loss of appetite and weight loss.

Identifier: DOID:841
Synonyms: extrinsic allergic alveolitides; hypersensitivity pneumonitides; hypersensitivity pneumonitis
Parent terms: is a respiratory allergy; is a interstitial lung disease
Child terms with annotated genes: farmer's lung (2)
Evidence codes: IEA electronic annotation

Associated genes (22):
- tap1 (transporter 1, ATP-binding cassette, sub-family B (MDR/TAP)): implicated via orthology, IEA based on TAP1 (Hsa)
- cyp2y3 (cytochrome P450, family 2, subfamily Y, polypeptide 3): marker via orthology, IEA based on CYP2E1 (Hsa)
- si:cabz01093077.1 (si:cabz01093077.1): marker via orthology, IEA based on CCR3 (Hsa)
- vegfaa (vascular endothelial growth factor Aa): marker via orthology, IEA based on VEGFA (Hsa)
- ccl35.2 (chemokine (C-C motif) ligand 35, duplicate 2): marker via orthology, IEA based on CCL5 (Hsa)
- ccr11.1 (chemokine (C-C motif) receptor 11.1): marker via orthology, IEA based on CCR3 (Hsa)
- ace (angiotensin I converting enzyme (peptidyl-dipeptidase A) 1): marker via orthology, IEA based on ACE (Hsa)
- cxcr3.3 (chemokine (C-X-C motif) receptor 3, tandem duplicate 3): marker via orthology, IEA based on CXCR3 (Hsa)
- si:zfos-411a11.2 (si:zfos-411a11.2): marker via orthology, IEA based on CYP2E1 (Hsa)
- tncb (tenascin Cb): marker via orthology, IEA based on TNC (Hsa)
- nos2b (nitric oxide synthase 2b, inducible): marker via orthology, IEA based on NOS2 (Hsa)
- tnfrsf1a (tumor necrosis factor receptor superfamily, member 1a): marker via orthology, IEA based on TNFRSF1A (Hsa)
- cxcr3.2 (C-X-C motif chemokine receptor 3, tandem duplicate 2): marker via orthology, IEA based on CXCR3 (Hsa)
- tnfrsf1b (tumor necrosis factor receptor superfamily, member 1B): marker via orthology, IEA based on TNFRSF1B (Hsa)
- tnfb (tumor necrosis factor b (TNF superfamily, member 2)): implicated via orthology, IEA based on TNF (Hsa)
- tnfa (tumor necrosis factor a (TNF superfamily, member 2)): implicated via orthology, IEA based on TNF (Hsa)
- ccl35.1 (chemokine (C-C motif) ligand 35, duplicate 1): marker via orthology, IEA based on CCL5 (Hsa)
- vegfab (vascular endothelial growth factor Ab): marker via orthology, IEA based on VEGFA (Hsa)
- cxcr3.1 (C-X-C motif chemokine receptor 3, tandem duplicate 1): marker via orthology, IEA based on CXCR3 (Hsa)
- nos2a (nitric oxide synthase 2a, inducible): marker via orthology, IEA based on NOS2 (Hsa)
- tnca (tenascin Ca): marker via orthology, IEA based on TNC (Hsa)
- il1b (interleukin 1, beta): marker via orthology, IEA based on IL1B (Hsa) | implicated via orthology, IEA based on Il1b (Rno)
